GO term: CAK-ERCC2 complex
Species: Bos taurus
Database: Gene Ontology annotations
Description: A protein complex formed by the association of the cyclin-dependent protein kinase activating kinase (CAK) holoenzyme complex with ERCC2.
Identifier: GO:0070516
Synonyms: cyclin-dependent protein kinase activating kinase holoenzyme-ERCC2 complex
Parent terms: is a nuclear protein-containing complex
Aspect: cellular component
Evidence codes: IEA electronic annotation; ISS sequence or structural similarity

Genes annotated directly (2):
- ERCC2 (ERCC excision repair 2, TFIIH core complex helicase subunit): part of, ISS
- MNAT1 (MNAT1 component of CDK activating kinase): part of, IEA
